Organism: Drosophila melanogaster
Source: Gene Ontology annotations
Aspect: molecular function
Evidence codes: IDA direct assay

Genes annotated directly (1):
- Slimp (Seryl-tRNA synthetase-like insect mitochondrial protein): enables, IDA (has input Slimp) PMID:30943413

GO term: tRNA ligase activator activity
Binds to and increases the activity of a tRNA ligase.
Identifier: GO:0140733
Parent terms: is a enzyme activator activity; is a ligase regulator activity
